Disease: 2-Hydroxyglutaricaciduria
Species: Homo sapiens
Database: Comparative Toxicogenomics Database
Identifier: MESH:C535306

Marker or mechanism genes (4):
- L2HGDH (L-2-hydroxyglutarate dehydrogenase): PMID 15385440, 15548604, 21937992
- D2HGDH (D-2-hydroxyglutarate dehydrogenase): OMIM 600721
- IDH2 (isocitrate dehydrogenase (NADP(+)) 2): PMID 27469509
- SLC25A1 (solute carrier family 25 member 1): OMIM 615182
